glutathione-mediated detoxification
Mus musculus, MouseCyc, ConsensusPathDB

Genes (29):
- Anpep (alanyl aminopeptidase, membrane)
- ENSMUSG00000097808
- ENSMUSG00000097830
- Folh1 (folate hydrolase 1)
- Ggh (gamma-glutamyl hydrolase)
- Gsta1 (glutathione S-transferase, alpha 1 (Ya))
- Gsta2 (glutathione S-transferase, alpha 2 (Yc2))
- Gsta3 (glutathione S-transferase, alpha 3)
- Gsta4 (glutathione S-transferase, alpha 4)
- Gsta5 (glutathione S-transferase alpha 5)
- Gstk1 (glutathione S-transferase kappa 1)
- Gstm1 (glutathione S-transferase, mu 1)
- Gstm2 (glutathione S-transferase, mu 2)
- Gstm3 (glutathione S-transferase, mu 3)
- Gstm4 (glutathione S-transferase, mu 4)
- Gstm5 (glutathione S-transferase, mu 5)
- Gstm6 (glutathione S-transferase, mu 6)
- Gstm7 (glutathione S-transferase, mu 7)
- Gsto1 (glutathione S-transferase omega 1)
- Gsto2 (glutathione S-transferase omega 2)
- Gstp1 (glutathione S-transferase, pi 1)
- Gstp2 (glutathione S-transferase, pi 2)
- Gstt1 (glutathione S-transferase, theta 1)
- Gstt2 (glutathione S-transferase, theta 2)
- Gstt3 (glutathione S-transferase, theta 3)
- Gstt4 (glutathione S-transferase, theta 4)
- Gstz1 (glutathione transferase zeta 1 (maleylacetoacetate isomerase))
- Mgst1 (microsomal glutathione S-transferase 1)
- Mgst3 (microsomal glutathione S-transferase 3)
